Organism: Homo sapiens
Source: Enrichr library Cancer Cell Line Encyclopedia
Set type: genes highly expressed in a cancer cell line relative to other lines
Resource: https://portals.broadinstitute.org/ccle/home

Genes (294):
IGSF22, SYP, C2orf15, LOC389023, RAD51AP1, LOC100128840, IFT140, RIMKLA, TMEM61, FAM3B, PPP1R3F, NEURL1, SFTPB, TSPAN11, CDK5RAP1, CALCA, DLL4, UBQLNL, FBXL15, BTN1A1, ABCB1, TMEM175, GRP, SFTPD, CACNA1G,
TREM1, BHMT, CCDC87, CSTL1, TMEM74, DLL1, GALR2, DLL3, SCN3A, SPX, FGL1, TERT, SYT4, LOC643201, ATP6V0A4, POU2AF2, NXPH1, ITFG2, LOC338817, CCDC181, ASCL1, ERLN, ITPR2, MAGIX, DMPK,
STX18, LHFPL3, CNMD, STK32A, PGM5, OR51E2, ESPN, LOC100507353, LOC100507594, SLC38A11, NDUFA9, RNF186, KCNJ11, ST18, CGA, PDE6B, ATP6V0B, LOC100505547, CLIC6, MIR9-1HG, FAM178B, B3GNT8, RET, ZDHHC16, LOC100506428,
DACH2, B9D2, LOC728613, UGT2B4, KRT40, TCHH, DNAJB13, NKX2-1-AS1, ZNF208, TSPAN9, SLC6A3, PPP1R14D, NT5C1B, GFRA3, CALML3, WDR24, FOXA3, AURKC, ESRRG, CPLX1, INSL6, KCND2, ACSS3, HTR2C, SPINK1,
SRPK3, TMPRSS11E, COL21A1, ZNF511, HEPACAM2, COLCA1, SCG3, FBXO15, MYO7A, CCSER2, PDK4, RASAL1, FAAH, ZFYVE27, SLC7A4, MSMB, AKR7A3, DYRK1B, TTC39A, TFCP2L1, KRAS, CYP7B1, B4GALNT3, KBTBD12, FBLN7,
CCSER1, LOC100506259, LOC729296, LINC00574, PPFIA2, CCDC102B, SMOC2, ATG16L2, SFXN1, WNT4, ANXA13, FUT6, COX7B2, DCAF12L2, KLK12, SLCO6A1, CRACR2A, B3GAT1, TFF3, SLC67A2, ETFRF1, NR0B2, COA5, PRSS53, B3GAT1-DT,
ZMAT4, DOK6, GADD45G, LINC02878, SCNN1A, ZACN, PROM1, NPTX1, ETNPPL, LOC100506233, CATSPER3, PRMT8, LZTS3, GABRG2, FAXDC2, PCDHA3, LOC100505920, GABRA2, NUDT14, LOC100505797, KLRC3, TRPM6, FAM184B, LOC100505851, FERRY3,
SAXO5, TRPM8, LOC441869, MAGEB2, FFAR2, KIF19, ZSCAN10, ZP1, LOC145837, CALCB, DYDC2, KCNV1, BHMT2, DGKQ, ALOX12P2, PENK, BMP8A, MMP26, DISP1, PARP11, PAX9, ACTL10, PAH, PROC, GABRB2,
PCDHA9, PF4V1, CFAP95, RETNLB, FYB2, LOC440356, DIP2C-AS1, CAMK2B, LOC100507224, LOC100507043, RIC3, NKX2-1, AGT, STUM, CIAO1, DDC, BAALC, HPCAL4, AVIL, FSIP2, LRRN4, SST, SFTA3, STK31, DCAF12L1,
ABLIM2, LOC100506272, OVGP1, FCGBP, LOC100631378, LOC100287216, SEC11C, NEUROD1, ATP5ME, NKAIN2, DRP2, AKAP3, KLK11, PLEKHB1, MIR646HG, SFTA2, SLC4A11, DRD1, NDNF, SLC25A45, SLCO1A2, PLPPR1, CDH26, LCN10, ANO9,
CNTN1, SLCO1B1, KRTAP4-1, FOXJ1, DYRK4, PCDHA2, ADAMTSL2, GALNT8, SLC7A9, RFX6, RNF183, LOC100505989, IGF1, LARGE2, NSG2, FOLH1, ZBTB7C, PMFBP1, ARMH4, CRISP2, CLEC2L, UNC50, FGF9, SCIN, LRRC10B,
LOC201477, TMEM176B, FAM163A, TFAP2D, ZFP57, TNFRSF25, PPP4R3C, CYP2E1, TBC1D17, ASB8, SLC35D3, PRLHR, DPP10, GOLGA7B, PCSK1, RND1, CHST1, BEAN1, SCGB2A1

Gene list: DMS53 LUNG
